Gene list: Retinal edema
Species: Homo sapiens
Database: Enrichr library PheWeb 2019
Set type: genes mapped to variants associated with a trait
Resource: http://pheweb.sph.umich.edu/

Genes (21):
ZNF33B CDH9 CNTN4 MKLN1 SLC30A5 GRXCR1 SERTAD2 TRAF1 AFTPH DCAF5 P2RX4 SLC25A46 TTLL7 TLE4 P2RX7 AKAP6 CCDC170 PHF19 NT5C1B RP1L1 SLC1A4
